Organism: Homo sapiens
Source: miEAA, MNDR precursor

microRNAs (12):
hsa-mir-1184-1, hsa-mir-124-2, hsa-mir-124-3, hsa-mir-151a, hsa-mir-1972-1, hsa-mir-203a, hsa-mir-371a, hsa-mir-451a, hsa-mir-486-1, hsa-mir-509-1, hsa-mir-663a, hsa-mir-664a

microRNA set: Metabolic Diseases
